Gene list: tight junction
Species: Homo sapiens
Database: Harmonizome dataset COMPARTMENTS Curated Protein Localization Evidence Scores
Description: An occluding cell-cell junction that is composed of a branching network of sealing strands that completely encircles the apical end of each cell in an epithelial sheet; the outer leaflets of the two interacting plasma membranes are seen to be tightly apposed where sealing strands are present. Each sealing strand is composed of a long row of transmembrane adhesion proteins embedded in each of the two interacting plasma membranes. (Gene Ontology, GO_0005923)
Set type: cellular component
Association: protein-cellular component associations by integrating evidence from manual literature curation
Measurement: association by literature curation

Genes (99):
- CLDN18 (claudin 18)
- CLDN4 (claudin 4)
- CLDN9 (claudin 9)
- ECT2 (epithelial cell transforming 2)
- POPDC1 (popeye domain cAMP effector 1)
- CRB3 (crumbs cell polarity complex component 3)
- RAB13 (RAB13, member RAS oncogene family)
- PLXDC1 (plexin domain containing 1)
- PATJ (PATJ crumbs cell polarity complex component)
- TJP1 (tight junction protein 1)
- TJP3 (tight junction protein 3)
- TJP2 (tight junction protein 2)
- TGFBR1 (transforming growth factor beta receptor 1)
- PARD6A (par-6 family cell polarity regulator alpha)
- PARD6B (par-6 family cell polarity regulator beta)
- PALS1 (protein associated with LIN7 1, MAGUK p55 family member)
- MPP7 (MAGUK p55 scaffold protein 7)
- CLDN5 (claudin 5)
- CLDN7 (claudin 7)
- CLDN8 (claudin 8)
- CLDN15 (claudin 15)
- CLDN14 (claudin 14)
- CLDN17 (claudin 17)
- CLDN16 (claudin 16)
- CLDN11 (claudin 11)
- CLDN12 (claudin 12)
- UBN1 (ubinuclein 1)
- OCLN (occludin)
- MAGI2 (membrane associated guanylate kinase, WW and PDZ domain containing 2)
- AMOT (angiomotin)
- MPDZ (multiple PDZ domain crumbs cell polarity complex component)
- ARHGAP17 (Rho GTPase activating protein 17)
- CLDN20 (claudin 20)
- CLDN19 (claudin 19)
- NPHP4 (nephrocystin 4)
- NPHP1 (nephrocystin 1)
- STRN (striatin)
- CLDN1 (claudin 1)
- PARD3B (par-3 family cell polarity regulator beta)
- APC (APC regulator of Wnt signaling pathway)
- JAML (junction adhesion molecule like)
- NHS (NHS actin remodeling regulator)
- CGN (cingulin)
- RPGRIP1L (RPGRIP1 like)
- AMOTL1 (angiomotin like 1)
- PARD3 (par-3 family cell polarity regulator)
- FRMPD2 (FERM and PDZ domain containing 2)
- RIGI (RNA sensor RIG-I)
- CLMP (CXADR like cell adhesion molecule)
- CXADR (CXADR cell adhesion molecule)
- EPCAM (epithelial cell adhesion molecule)
- SYMPK (symplekin scaffold protein)
- ARHGEF2 (Rho/Rac guanine nucleotide exchange factor 2)
- MARVELD3 (MARVEL domain containing 3)
- CLDN6 (claudin 6)
- SHROOM2 (shroom family member 2)
- CLDN10 (claudin 10)
- ASH1L (ASH1 like histone lysine methyltransferase)
- CLDN2 (claudin 2)
- CLDN22 (claudin 22)
- TBCD (tubulin folding cofactor D)
- WNK4 (WNK lysine deficient protein kinase 4)
- DLG1 (discs large MAGUK scaffold protein 1)
- MARVELD2 (MARVEL domain containing 2)
- MICALL2 (MICAL like 2)
- MTDH (metadherin)
- JAM2 (junctional adhesion molecule 2)
- TJAP1 (tight junction associated protein 1)
- SYNPO (synaptopodin)
- PARD6G (par-6 family cell polarity regulator gamma)
- MAGI3 (membrane associated guanylate kinase, WW and PDZ domain containing 3)
- LIN7B (lin-7 cell polarity scaffold B)
- F11R (F11 receptor)
- LIN7C (lin-7 cell polarity scaffold C)
- VASP (vasodilator stimulated phosphoprotein)
- CLDN24 (claudin 24)
- MAGI1 (membrane associated guanylate kinase, WW and PDZ domain containing 1)
- CLDN3 (claudin 3)
- TRAF4 (TNF receptor associated factor 4)
- ESAM (endothelial cell adhesion molecule)
- YBX3 (Y-box binding protein 3)
- POF1B (POF1B actin binding protein)
- CCDC85C (coiled-coil domain containing 85C)
- WNK3 (WNK lysine deficient protein kinase 3)
- IGSF5 (immunoglobulin superfamily member 5)
- CGNL1 (cingulin like 1)
- CLDN25 (claudin 25)
- LIN7A (lin-7 cell polarity scaffold A)
- JAM3 (junctional adhesion molecule 3)
- CYTH1 (cytohesin 1)
- CCND1 (cyclin D1)
- FRMD4A (FERM domain containing 4A)
- AMOTL2 (angiomotin like 2)
- PRKCZ (protein kinase C zeta)
- CDK4 (cyclin dependent kinase 4)
- CTNNB1 (catenin beta 1)
- FZD5 (frizzled class receptor 5)
- DLG3 (discs large MAGUK scaffold protein 3)
- CDH5 (cadherin 5)
